Gene set: PMC7554980 F2
Species: Homo sapiens
Database: Enrichr library PFOCR Pathways 2023
Study: PMC7554980
Set type: genes read from a pathway figure of a published paper
Resource: https://pfocr.wikipathways.org/

Genes (9):
MYD88, IRF7, TLR8, CD4, MAVS, EIF2A, RNASEL, TLR3, TLR7
